# regulation of axonogenesis (GO:0050770)

Organism: Drosophila melanogaster
Source: FlyEnrichr library GO Biological Process 2018
Set type: genes annotated to a Gene Ontology biological process

Genes (28):
- RhoGEF2 (Rho guanine nucleotide exchange factor 2)
- HDAC1 (Histone deacetylase 1)
- PlexA (Plexin A)
- trio (trio)
- Rac2 (Rac2)
- pbl (pebble)
- Trim9 (Tripartite motif containing 9)
- shot (short stop)
- kuz (kuzbanian)
- Pak3 (Pak3)
- sif (still life)
- ssh (slingshot)
- LIMK1 (LIM domain kinase 1)
- Rac1 (Rac1)
- DAAM (Dishevelled Associated Activator of Morphogenesis)
- Ppt1 (Palmitoyl-protein thioesterase 1)
- pros (prospero)
- Dscam1 (Down syndrome cell adhesion molecule 1)
- Dora (Dorado)
- fra (frazzled)
- stan (starry night)
- Cdc42 (Cell division cycle 42)
- Rho1 (Rho1)
- PlexB (Plexin B)
- Pak (p21-activated kinase)
- eve (even skipped)
- Rok (Rho kinase)
- RhoGAPp190 (Rho GTPase activating protein p190)
